# otitis media

Organism: Xenopus laevis
Source: Alliance of Genome Resources disease annotations
Evidence codes: IEA electronic annotation

A otitis which involves inflammation of the middle ear.

Associated genes (24):
- a2ml3a.L (alpha-2-macroglobulin like 3a gene 1 L homeolog): implicated via orthology, IEA based on A2ML1 (Hsa)
- a2ml3b.S (alpha-2-macroglobulin like 3b S homeolog): implicated via orthology, IEA based on A2ML1 (Hsa)
- c3.L (complement C3 L homeolog): marker via orthology, IEA based on C3 (Hsa)
- c3.S (complement C3 S homeolog): marker via orthology, IEA based on C3 (Hsa)
- crp.2.L (C-reactive protein, pentraxin-related, gene 2 L homeolog): marker via orthology, IEA based on CRP (Hsa)
- crp.2.S (C-reactive protein, pentraxin-related, gene 2 S homeolog): marker via orthology, IEA based on CRP (Hsa)
- crp.4.L (C-reactive protein, pentraxin-related, gene 4 L homeolog): marker via orthology, IEA based on CRP (Hsa)
- crp.L (C-reactive protein, pentraxin-related L homeolog): marker via orthology, IEA based on CRP (Hsa)
- ifng.L (interferon gamma L homeolog): marker via orthology, IEA based on IFNG (Hsa)
- ifng.S (interferon gamma S homeolog): marker via orthology, IEA based on IFNG (Hsa)
- il10.L (interleukin 10 L homeolog): implicated via orthology, IEA based on IL10 (Hsa)
- il10.S (interleukin 10 S homeolog): implicated via orthology, IEA based on IL10 (Hsa)
- il6.L (interleukin 6 L homeolog): implicated via orthology, IEA based on IL6 (Hsa)
- il6.S (interleukin 6 S homeolog): implicated via orthology, IEA based on IL6 (Hsa)
- mbl2.L (mannose binding lectin 2 L homeolog): implicated via orthology, IEA based on MBL2 (Hsa)
- muc4.L (mucin 4, cell surface associated L homeolog): marker via orthology, IEA based on MUC4 (Hsa)
- muc4.S (mucin 4, cell surface associated S homeolog): marker via orthology, IEA based on MUC4 (Hsa)
- muc5ac.L (mucin 5AC, oligomeric mucus/gel-forming L homeolog): marker via orthology, IEA based on MUC5AC (Hsa)
- muc5ac.S (mucin 5AC, oligomeric mucus/gel-forming S homeolog): marker via orthology, IEA based on MUC5AC (Hsa)
- rela.L (RELA proto-oncogene, NF-kB subunit L homeolog): marker via orthology, IEA based on RELA (Hsa)
- rela.S (RELA proto-oncogene, NF-kB subunit S homeolog): marker via orthology, IEA based on RELA (Hsa)
- tlr2.L (toll like receptor 2 L homeolog): marker via orthology, IEA based on TLR2 (Hsa)
- tlr2.S (toll like receptor 2 S homeolog): marker via orthology, IEA based on TLR2 (Hsa)
- tlr7.L (toll like receptor 7 L homeolog): implicated via orthology, IEA based on TLR7 (Hsa)

Identifier: DOID:10754
Synonyms: A2ML1-RELATED CONDITION; COME/ROM; Middle Ear Inflammation; OMS
Parent terms: is a middle ear disease; is a Otitis
Child terms with annotated genes: mastoiditis (8); suppurative otitis media (4)
